CDK11A (cyclin dependent kinase 11A)
Homo sapiens, KEA3, STRING.bind library

Content: physical partners from STRING

Interacting proteins (103):
- A2M (alpha-2-macroglobulin)
- ACTR1A (actin related protein 1A)
- AKAP9 (A-kinase anchoring protein 9)
- ALMS1 (ALMS1 centrosome and basal body associated protein)
- AR (androgen receptor)
- ARK2N (arkadia (RNF111) N-terminal like PKA signaling regulator 2N)
- CCNC (cyclin C)
- CCP110 (centriolar coiled-coil protein 110)
- CDC37 (cell division cycle 37, HSP90 cochaperone)
- CDK1 (cyclin dependent kinase 1)
- CDK11B (cyclin dependent kinase 11B)
- CDK12 (cyclin dependent kinase 12)
- CDK13 (cyclin dependent kinase 13)
- CDK19 (cyclin dependent kinase 19)
- CDK5RAP2 (CDK5 regulatory subunit associated protein 2)
- CDK8 (cyclin dependent kinase 8)
- CDKN2A (cyclin dependent kinase inhibitor 2A)
- CEP131 (centrosomal protein 131)
- CEP135 (centrosomal protein 135)
- CEP152 (centrosomal protein 152)
- CEP164 (centrosomal protein 164)
- CEP192 (centrosomal protein 192)
- CEP250 (centrosomal protein 250)
- CEP290 (centrosomal protein 290)
- CEP41 (centrosomal protein 41)
- CEP43 (centrosomal protein 43)
- CEP57 (centrosomal protein 57)
- CEP63 (centrosomal protein 63)
- CEP70 (centrosomal protein 70)
- CEP72 (centrosomal protein 72)
- CEP76 (centrosomal protein 76)
- CEP78 (centrosomal protein 78)
- CETN2 (centrin 2)
- CHEK2 (checkpoint kinase 2)
- CKAP5 (cytoskeleton associated protein 5)
- CLASP1 (cytoplasmic linker associated protein 1)
- CNTRL (centriolin)
- CPAP (centrosome assembly and centriole elongation protein)
- CSNK1D (casein kinase 1 delta)
- CSNK1E (casein kinase 1 epsilon)
- CSNK2A1 (casein kinase 2 alpha 1)
- CSNK2A2 (casein kinase 2 alpha 2)
- CSNK2B (casein kinase 2 beta)
- DCTN2 (dynactin subunit 2)
- DCTN3 (dynactin subunit 3)
- DYNC1H1 (dynein cytoplasmic 1 heavy chain 1)
- DYNC1I2 (dynein cytoplasmic 1 intermediate chain 2)
- DYNLL1 (dynein light chain LC8-type 1)
- EIF3F (eukaryotic translation initiation factor 3 subunit F)
- HAUS1 (HAUS augmin like complex subunit 1)
- HAUS2 (HAUS augmin like complex subunit 2)
- HAUS3 (HAUS augmin like complex subunit 3)
- HAUS4 (HAUS augmin like complex subunit 4)
- HAUS5 (HAUS augmin like complex subunit 5)
- HAUS6 (HAUS augmin like complex subunit 6)
- HAUS7 (HAUS augmin like complex subunit 7)
- HAUS8 (HAUS augmin like complex subunit 8)
- HNRNPK (heterogeneous nuclear ribonucleoprotein K)
- HSP90AA1 (heat shock protein 90 alpha family class A member 1)
- IVNS1ABP (influenza virus NS1A binding protein)
- KPNA2 (karyopherin subunit alpha 2)
- KPNB1 (karyopherin subunit beta 1)
- MAPK4 (mitogen-activated protein kinase 4)
- MAPRE1 (microtubule associated protein RP/EB family member 1)
- MED10 (mediator complex subunit 10)
- MED27 (mediator complex subunit 27)
- MED4 (mediator complex subunit 4)
- NDE1 (nudE neurodevelopment protein 1)
- NEDD1 (NEDD1 gamma-tubulin ring complex targeting factor)
- NEK2 (NIMA related kinase 2)
- NINL (ninein like)
- NOP58 (NOP58 ribonucleoprotein)
- ODF2 (outer dense fiber of sperm tails 2)
- OFD1 (OFD1 centriole and centriolar satellite protein)
- PAFAH1B1 (platelet activating factor acetylhydrolase 1b regulatory subunit 1)
- PCM1 (pericentriolar material 1)
- PCNT (pericentrin)
- PLK1 (polo like kinase 1)
- PLK4 (polo like kinase 4)
- PPP2R1A (protein phosphatase 2 scaffold subunit Aalpha)
- PRKACA (protein kinase cAMP-activated catalytic subunit alpha)
- PRKAR2B (protein kinase cAMP-dependent type II regulatory subunit beta)
- PRPF40A (pre-mRNA processing factor 40A)
- PSMD1 (proteasome 26S subunit, non-ATPase 1)
- RBM25 (RNA binding motif protein 25)
- SDCCAG8 (SHH signaling and ciliogenesis regulator SDCCAG8)
- SFI1 (SFI1 centrin binding protein)
- SPDEF (SAM pointed domain containing ETS transcription factor)
- SSNA1 (SS nuclear autoantigen 1)
- TUBA1A (tubulin alpha 1a)
- TUBA4A (tubulin alpha 4a)
- TUBB (tubulin beta class I)
- TUBB4A (tubulin beta 4A class IVa)
- TUBB4B (tubulin beta 4B class IVb)
- TUBG1 (tubulin gamma 1)
- YWHAE (tyrosine 3-monooxygenase/tryptophan 5-monooxygenase activation protein epsilon)
- YWHAG (tyrosine 3-monooxygenase/tryptophan 5-monooxygenase activation protein gamma)
- ZFP14 (ZFP14 zinc finger protein)
- ZNF267 (zinc finger protein 267)
- ZNF33A (zinc finger protein 33A)
- ZNF460 (zinc finger protein 460)
- ZNF510 (zinc finger protein 510)
- ZNF875 (zinc finger protein 875)
